Organism: Macaca mulatta
Source: Gene Ontology annotations
Aspect: molecular function
Evidence codes: IBA biological aspect of ancestor; IEA electronic annotation

Genes annotated directly (6):
- GLUD1 (glutamate dehydrogenase 1): enables, IEA
- SESN1 (sestrin 1): enables, IEA; IBA
- SESN2 (sestrin 2): enables, IBA; IEA
- SESN3 (sestrin 3): enables, IBA
- UBR1 (ubiquitin protein ligase E3 component n-recognin 1): enables, IEA
- UBR2 (ubiquitin protein ligase E3 component n-recognin 2): enables, IEA

GO term: L-leucine binding
Binding to L-leucine, 2-amino-4-methylpentanoic acid.
Identifier: GO:0070728
Parent terms: is a amino acid binding; is a carboxylic acid binding; is a cation binding
